PMC10015890-ADVS-10-2204177-s001.xlsx-stemness Related Gene sets-RAMALHO STEMNESS UP
Homo sapiens, Enrichr library Rummagene signatures

Study: PMC10015890
Set type: gene sets mined from supplementary tables of open-access papers
Resource: https://rummagene.com/

Labelled up (199):
ABCB1 ACADM ACAT2 ADAM9 ALDH7A1 ANKRD17 ARCN1 ARIH1 BACH1 BLZF1 BPNT2 BYSL CCND1 CDKN1A CENPC CHD1 COPRS COPS4 COPS7A CPXM1 CRTAP CTBP2 CTTN CWC22 DCTPP1
DICER1 DNAJB6 DPH5 DTYMK EIF3J EIF4EBP1 EIF4G2 ELOVL6 ELP2 EPRS1 ERCC5 ESF1 F2R FASTKD4 FASTKD5 FBXO38 FBXO8 FCF1 FHL1 FKBP11 FKBP9 FYRD1 GAB1 GANAB GARS1
GAS2 GCAT GCLM GCSH GFER GHR GLO1 GNB1 GNL2 GRWD1 GSTA1 GSTA2 GSTA3 GSTA5 IARS1 IARS2 ITGA6 ITGB1 JAGN1 KANK3 KCNAB3 KIF2A KRAS LAPTM4A LAPTM4B
LAS1L LIG3 LIMA1 LRRC58 LSG1 LSM2 MAP4K3 MARCHF7 MDFI MDFIC MED23 MPDU1 MPHOSPH10 MRPL17 MRPL34 MRPL45 MRPS10 MRPS2 MRPS31 MTERF3 MTMR10 NDUFAF4 NIFK NOP58 NOPCHAP1
NUP35 PAFAH2 PCF11 PDCD2 PEX7 PHTF2 PIGX PKD2 PLA2G6 PLS3 PPA1 PPIC PPP1R2 PPP1R2B PPP1R2P1 PPP2R1B PRPF6 PRPSAP1 PSMD11 PSMD12 PTPN2 RAB18 RABGGTB RAD23B RARS2
RASA1 RCL1 RCN1 RIDA RIMOC1 RNF145 RNF4 RNFT1 ROCK2 RPL22 RPP14 RPUSD4 RRN3 RRN3P2 RSL1D1 RSRC2 RYK SAPCD1 SEC23A SEC23IP SH3D19 SLC38A2 SLC4A7 SLC7A6 SMAD1
SMAD2 SMARCAD1 SNRPC SNX12 SOCS2 SRSF3 SRSF6 STAM STXBP3 SUCLG2 TARS2 TBC1D15 TCEAL9 TEAD2 TGS1 TJP1 TMEM183A TMEM183BP TOM1L1 TRIP6 TXNDC9 TXNRD1 UBE2T UMPS UPP1
URI1 USP10 USP9X UTP20 UTP4 WDR43 WDR55 XPO1 XPOT XRCC5 YAP1 YES1 YWHAB YWHAH ZC3H14 ZCCHC10 ZFX ZMAT3 ZMYM4 ZNF213 ZNF281 ZNF639 ZNF644 ZZZ3
